GO term: response to benzoic acid
Species: Mus musculus
Database: Gene Ontology annotations
Description: Any process that results in a change in state or activity of a cell or an organism (in terms of movement, secretion, enzyme production, gene expression, etc.) as a result of a benzoic acid stimulus.
Identifier: GO:0080021
Synonyms: response to benzoic acid stimulus
Parent terms: is a response to oxygen-containing compound
Aspect: biological process
Evidence codes: IEA electronic annotation

Genes annotated directly (2):
- Star (steroidogenic acute regulatory protein): involved in, IEA
- Pou5f1 (POU domain, class 5, transcription factor 1): involved in, IEA
